Organism: Xenopus laevis
Source: Gene Ontology annotations
Aspect: biological process
Evidence codes: IC inferred by curator; IDA direct assay; IEA electronic annotation; IGI genetic interaction; IMP mutant phenotype; ISS sequence or structural similarity

Genes annotated directly (6):
- cirbp.S (cold inducible RNA binding protein S homeolog): acts upstream of or within, IGI with elavl1.L PMID:13679363; IMP PMID:13679363
- elavl1.L (ELAV like RNA binding protein 1 L homeolog): acts upstream of or within, IGI with cirbp.S PMID:13679363; IC PMID:17355986
- pabpc1.S (poly(A) binding protein, cytoplasmic 1 S homeolog): acts upstream of or within, IDA PMID:11274061; IDA PMID:8631310; IEA
- pabpc1l.L (poly(A) binding protein, cytoplasmic 1-like L homeolog): acts upstream of or within, ISS; IEA
- pabpc1l.S (poly(A) binding protein, cytoplasmic 1-like S homeolog): acts upstream of or within, IDA PMID:11274061; IEA
- pabpc1.L (poly(A) binding protein, cytoplasmic 1 L homeolog): acts upstream of or within, ISS; IEA

Genes annotated directly: acts upstream of or within, IEA (5):
larp1.L larp1.S larp1b.L larp1b.S pabpc4.L

Genes annotated directly: acts upstream of or within, ISS (8):
ybx1.L, cirbp.L, elavl1.S, vip.L, rbm24.S, gdnf.L, zc3h14.S, rbm24.L

GO term: mRNA stabilization
Prevention of degradation of mRNA molecules. In the absence of compensating changes in other processes, the slowing of mRNA degradation can result in an overall increase in the population of active mRNA molecules.
Identifier: GO:0048255
Parent terms: is a regulation of mRNA stability; is a RNA stabilization; is a negative regulation of mRNA catabolic process
Child terms with annotated genes: 3'-UTR-mediated mRNA stabilization (2)
